Disease: Lymphoma transformation
Species: Homo sapiens
Database: DisGeNET, all sources
UMLS: C1536010
Class: Neoplastic Process

Score below 0.1, mostly text-mined (6):
- BCL6 (BCL6 transcription repressor)
- MAPK14 (mitogen-activated protein kinase 14)
- E2F2 (E2F transcription factor 2)
- NCOR2 (nuclear receptor corepressor 2)
- AICDA (activation induced cytidine deaminase)
- MIR31 (microRNA 31)
